Organism: Homo sapiens
Source: Harmonizome dataset NURSA Protein-Protein Interactions
Set type: interacting protein
Association: protein-protein associations by co-occurrence of proteins in complexes recovered using IP-MS
Measurement: protein complex by immuno-precipitation followed by mass spectrometry

Genes (14):
UBQLN1, METTL3, SYNE2, H2BC3, IDH3G, RBM26, TRA2A, ELL2, NSUN4, AFF4, RAB37, MLX, CLIP1, MIF

Gene set: ASAP2
ArfGAP with SH3 domain, ankyrin repeat and PH domain 2. This gene encodes a multidomain protein containing an N-terminal alpha-helical region with a coiled-coil motif, followed by a pleckstrin homology (PH) domain, an Arf-GAP domain, an ankyrin homology region, a proline-rich region, and a C-terminal Src homology 3 (SH3) domain. The protein localizes in the Golgi apparatus and at the plasma membrane, where it colocalizes with protein tyrosine kinase 2-beta (PYK2). The encoded protein forms a stable complex with PYK2 in vivo. This interaction appears to be mediated by binding of its SH3 domain to the C-terminal proline-rich domain of PYK2. The encoded protein is tyrosine phosphorylated by activated PYK2. It has catalytic activity for class I and II ArfGAPs in vitro, and can bind the class III Arf ARF6 without immediate GAP activity. The encoded protein is believed to function as an ARF GAP that controls ARF-mediated vesicle budding when recruited to Golgi membranes. In addition, it functions as a substrate and downstream target for PYK2 and SRC, a pathway that may be involved in the regulation of vesicular transport. Multiple transcript variants encoding different isoforms have been found for this gene. [provided by RefSeq, Sep 2008] (NCBI Entrez Gene Database, 8853)
Link: http://www.ncbi.nlm.nih.gov/gene/8853
